TMEM9 (Homo sapiens): relations recorded in MSigDB transcription factor motif sets

TMEM9 has its expression controlled by HNF1A; LEF1.